Transcription factor: ZNF654 (zinc finger protein 654)
Species: Homo sapiens
Database: ChEA3 tissue library, breast
Content: genes co-expressed with the factor in samples of this tissue

Co-expressed genes (300):
C3orf38, RANBP2, PPP4R2, ZBTB33, ZBTB1, ERCC6L2, APC, LTN1, DNAJC13, RLF, ZNF184, SOCS4, ZBTB6, UBR3, RC3H2, SETX, ATR, CCNT1, ZNF845, CHMP2B, ASTE1, MAP3K2, DNAJB14, ZNF510, MAN1A2,
FHIP2A, LRIF1, MIER3, FANCM, HECTD1, HELZ, FNIP1, KLHL28, ATP11C, VCPIP1, LARP4, DMXL1, TRAPPC8, RBAK, SP3, RBM27, FAM13B, MED13, ZNF148, AKAP11, RBM12B, STAG1, TRIP12, RLIM, WDR47,
PIK3R4, ZNF644, GPBP1, PIKFYVE, SMARCA5, BCLAF1, CEP350, UBE4A, OTUD6B, OSBPL11, ZBTB11, MIB1, ATAD2B, ZNF12, WASHC4, FAM199X, INTS2, ATP6V1A, LYSMD3, WAPL, TBC1D23, ACAP2, ZNF227, ATG2B, TOP2B,
MATR3, SUCO, RNGTT, MARCHF7, SCAF8, CMTR2, CREB1, ZBED6, LMBRD2, SCAMP1, ZFYVE16, CAND1, BLTP3B, DDX6, ZUP1, R3HCC1L, TBK1, PIK3CA, DCUN1D1, AGGF1, ARHGAP5, ARHGAP12, ZZZ3, JMY, TMEM184C,
DICER1, DCP2, ZDHHC20, BIRC6, KPNA1, TAF7, KDM5B, GAPVD1, DPP8, TOGARAM1, CSNK1G3, AFF4, ANKIB1, MAP4K3, FBXW11, USP38, ZBTB41, ZNF420, ASB7, PARG, PANK3, ERBIN, PDS5B, PRKAR1A, SPOPL,
FRYL, RMP64, FEM1B, SGMS1, OXR1, DPY19L4, ZNF267, ARL5B, SAMTOR, INPP4B, SNX4, EMB, SMARCAD1, SPTY2D1, ZNF443, ABHD17B, ZNF254, ZNF627, MORC3, BAG5, MAN2A1, TMF1, STAM2, RALGAPA1, CLTC,
KDM6A, ICE1, STYX, ATP2B1, ZNF322, ZNF484, SCYL2, ZMYM2, PTPN4, MSH3, RNF139, PTBP3, MBLAC2, RAB22A, RIF1, ZNF14, ZFP1, IPMK, PPP1R15B, DHX36, XRN2, C2orf69, HNRNPLL, MSL2, ARID2,
CGGBP1, AP4E1, RBM12, USP34, KIAA0232, CCNT2, ZNF24, GNA13, OSBPL8, YTHDF3, SMAD5, RPE, MTX3, DMXL2, ARFGEF2, SLC35F5, SNX14, VIRMA, GTF2A1, AP1G1, NCBP1, DDX3X, ACBD5, ATP11B, RNF13,
PPP4R3A, SIRT1, PGGT1B, ZNF451, RANBP6, NBN, SIKE1, DOP1A, TOPBP1, DENND4C, PHF3, ASCC3, BRWD1, DIP2B, TLK2, LMBR1, SLC25A24, ZBTB26, TRIM33, GTF3C4, XPO1, DHX40, ARL8B, ANKRD18EP, SMG8,
PALB2, NRIP1, ZC3H11A, CHD1, AC013264.1, APPBP2, MAP3K7, TADA1, SPICE1, SPAST, DCUN1D4, HAPSTR1, ZNF572, RP11-15E18.5, GSKIP, COG3, USP15, MAPK6, PDIK1L, EIF2AK3, LNX2, ARFIP1, G3BP1, PPP6R3, VIPAS39,
TRPM7, CEP120, LEMD3, TUT7, ZNF252P, UBR5, STXBP5, ZNF140, IQGAP1, AASDH, CLOCK, GSK3B, PDS5A, EXOC1, ZNF217, USP12, WDFY3, CHD6, SEMA3C, FKTN, ZMYM1, FAM91A1, SACK1B, PTPRK, ASXL2,
ATMIN, VMA21, USP37, MON2, LRBA, ZNF75D, CHIC1, C21orf91, NAA25, TMX1, ZNF17, ZNF189, CEBPZ, EPB41L5, RAPGEF6, NRAS, MOB1A, LRRC58, CD58, RNF6, HOMER1, MFAP3, CRNKL1, XPO4, AFTPH
